Compound: ARI-3099
Species: Homo sapiens
Database: Probes & Drugs

Targets (5):
- PREP (prolyl endopeptidase): biochemical pActivity 5.76
- DPP8 (dipeptidyl peptidase 8): biochemical pActivity 5.25
- DPP9 (dipeptidyl peptidase 9): biochemical pActivity 5.47
- FAP (fibroblast activation protein alpha): inhibitor; biochemical pActivity 7.44; cellular pActivity 7.6
- APEH (acylaminoacyl-peptide hydrolase): inhibitor; biochemical pActivity 6.98
